Gene set: DIISOCYANATE-INDUCED ASTHMA
Species: Homo sapiens
Database: Enrichr library GWAS Catalog 2025
Set type: genes mapped to variants associated with a trait
Resource: https://www.ebi.ac.uk/gwas

Genes (159):
ACMSD ADAMTS9 ADCY8 AKAP6 ALDH1A2 ALPK2 ANO3 ARHGAP15 ARHGAP21 ARHGAP24 ARL4A ARMC3 ASAP1 ASXL3 ATRN BID CAVIN3 CCDC167 CCDC178 CCDC33 CCNT2 CDC42SE2 CDH17 CDH23 CETP
CHRD CMTR1 CNTN4 CSMD1 CYP11A1 DCTD DCUN1D5 DNAAF9 DPH1 DPT DTWD2 DYNC2H1 E2F6 EFCAB12 ENKUR ENTPD6 EPAS1 EPHA4 EPHA7 EVA1A FAM171A1 FBXL7 FERD3L FIBIN FIGN
FMC1 FNIP1 GFRA2 GLI2 GLRX5 GPD2 GREB1 HAPLN1 HERC2 HERPUD1 HSD3B1 HTR3A IAPP IFT122 IL15RA IL2RA IQSEC3 ISCA1 ITGA8 KDM4C KRT7 KRT80 KRT81 KRT86 LRATD1
LRP1B LRRN2 LUC7L2 MAP1LC3B2 MAP4K1 MAPK10 MAPK4 MBD4 MICAL2 MICAL3 MINDY3 MKX MMP13 MRO MSRB2 MYLIP MYOM2 NCAM2 NEDD4L NEURL1 NFASC NNMT NOL11 NOL4 NPAS3
NREP NRP2 NTSR2 OCA2 ODAD2 OR11A1 OR12D1 OVCA2 PARD3B PARVA PAX3 PDGFD PIK3CD PITPNC1 POLR2H PRICKLE2 PRKCE PRTFDC1 PSMD6 PTPRT PYGB QKI RAB18 RAPGEF6 RASGRP4
RBM17 RHO RNFT2 RTN4RL1 RYR1 SEMA6D SH3PXD2A SLC29A3 SLC5A12 SLC6A12 SLC6A13 SLCO1A2 SLCO1B1 SMPD1 SOX1 SPACA7 SPRING1 SQOR SRBD1 STARD4 STN1 TACR1 TEAD1 TFCP2L1 THPO
TMEM132B TMEM163 TRIB2 TUT7 TWIST1 UNC5B VCAN XRCC4 ZBTB16
